Organism: Escherichia coli K-12
Source: Gene Ontology annotations
Aspect: biological process
Evidence codes: IDA direct assay; IGI genetic interaction; IMP mutant phenotype

Genes annotated directly (6):
- cusC: acts upstream of or within, IGI with cueO PMID:12813074
- cusB: acts upstream of or within, IGI with cueO PMID:12813074; IMP PMID:17893146
- cusF: acts upstream of or within, IGI with cueO PMID:12813074
- cueO (multicopper oxidase CueO): acts upstream of or within, IDA PMID:11527384
- cusA: acts upstream of or within, IGI with cueO PMID:11222619; IGI with cueO PMID:12813074
- CopA(Z): acts upstream of or within, IMP PMID:10639134; IDA PMID:28107647

GO term: detoxification of copper ion
Any process that reduces or removes the toxicity of copper ion. These include transport of copper away from sensitive areas and to compartments or complexes whose purpose is sequestration of copper ion.
Identifier: GO:0010273
Parent terms: is a detoxification of inorganic compound; part of stress response to copper ion
